Organism: Arabidopsis thaliana
Source: Gene Ontology annotations
Aspect: cellular component
Evidence codes: IBA biological aspect of ancestor; IEA electronic annotation

Genes annotated directly (4):
- alpha-ADR (alpha-adaptin): part of, IEA; IBA
- AT1G47830 (SNARE-like superfamily protein): part of, IEA
- AT5G46630: part of, IBA
- AT5G22780: part of, IEA; IBA

GO term: AP-2 adaptor complex
A heterotetrameric AP-type membrane coat adaptor complex that consists of alpha, beta2, mu2 and sigma2 subunits, and links clathrin to the membrane surface of a vesicle, and the cargo receptors during receptor/clathrin mediated endocytosis. Vesicles with AP-2-containing coats are normally found primarily near the plasma membrane, on endocytic vesicles. In at least humans, the AP-2 complex can be heterogeneric due to the existence of multiple subunit isoforms encoded by different alpha genes (alphaA and alphaC).
Identifier: GO:0030122
Synonyms: HA2; HA2 clathrin adaptor
Parent terms: is a clathrin adaptor complex; is a plasma membrane protein complex; part of clathrin coat of endocytic vesicle; part of clathrin coat of coated pit
